Organism: Candida albicans SC5314
Source: Gene Ontology annotations
Aspect: cellular component
Evidence codes: IBA biological aspect of ancestor

Genes annotated directly: part of, IBA (4):
CAALFM_C111280WA, CAALFM_C210810WA, CAALFM_C300100WA, PRP19

GO term: U2-type catalytic step 1 spliceosome
A spliceosomal complex that is formed by the displacement of the U1 and U4 snRNPs from the precatalytic spliceosome; the U2, U5 and U6 snRNPs remain associated with the mRNA. This complex, sometimes called the activated spliceosome, is the catalytically active form of the spliceosome, and includes many proteins in addition to those found in the U2, and U5 and U6 snRNPs.
Identifier: GO:0071006
Synonyms: major catalytic step 1 spliceosome; U2-type activated spliceosome
Parent terms: is a U2-type spliceosomal complex; is a catalytic step 1 spliceosome
